AGCGUUG
Mus musculus, miEAA, miRBase Seed family mature

microRNAs (2):
- mmu-miR-6239
- mmu-miR-6351
